Organism: Homo sapiens
Source: Harmonizome dataset TISSUES Text-mining Tissue Protein Expression Evidence Scores
Set type: tissue
Association: protein-tissue associations from automated text-mining of biomedical literature
Measurement: association by text-mining

Genes (67):
CADM1, LAMC3, RFXAP, SCGB1D1, PNMA1, EP300, MALT1, ANXA5, EIF4EBP2, BCL2, CDC7, CD8B, REL, ITPR2, BCL2A1, MMP26, XCR1, RELB, POU2AF1, PAX5, CD40, NFKBIA, LPP, TIMP4, ANOS1,
CCR8, LGALS3, CXCR6, BCL6, CASP3, LMO2, XIAP, CST7, VAV1, UBE2H, EPHB2, ITPR3, CD19, ITPR1, HDAC9, SKP2, BCL2L1, YY1, CD81, MDK, EZH2, CD40LG, TRAF6, CASP9, CARD11,
ANG, H3-7, H3-3B, H3-3A, PRRC2A, FOXM1, AKT1, CCR1, EIF4EBP1, AIFM1, BCR, WT1, LGALS1, CREB1, GRP, FLT1, BAX

Set: diffuse large b-cell lymphoma cell
Diffuse large B-cell lymphoma is a common type of non-Hodgkin lymphoma (NHL) accounting for about 2 in 5 of all cases. It is a cancer of the B-lymphocytes. Diffuse B-cell lymphoma can occur at any time between adolescence and old age. It is slightly more common in men than in women. (BRENDA Tissue and Enzyme Source Ontology, BTO_0002521)
